embryonic appendage morphogenesis
Homo sapiens, Harmonizome dataset GO Biological Process Annotations 2025

The process, occurring in the embryo, by which the anatomical structures of the appendage are generated and organized. An appendage is an organ or part that is attached to the trunk of an organism, such as a limb or a branch. (Gene Ontology, GO_0035113)

Link: http://amigo.geneontology.org/amigo/term/GO:0035113
Set type: biological process
Association: gene-biological process associations from curated gene annotations
Measurement: association by literature curation

Genes (11):
CYP26B1, FBXW4, HOXA11, MBNL1, MEGF8, MYH3, PTCH1, SHH, SKI, TBX5, TGFB2
